sensory system disease
Mus musculus, Alliance of Genome Resources disease annotations

A nervous system disease which is located in a part of the nervous system responsible for processing sensory information that consists of sensory receptors, neural pathways, and parts of the brain involved in sensory perception. Commonly recognized sensory systems are those for vision, hearing, somatic sensation (touch), taste and olfaction (smell).

Identifier: DOID:0050155
Synonyms: sensation disorder; Sensation Disorders; Sensory Disorder; Sensory Disorders; sensory system diseases; special senses disorder
Parent terms: is a disease; is a nervous system disease; is a Neurologic Manifestations
Child terms with annotated genes: autoimmune disease of eyes, ear, nose and throat (23); sensory organ benign neoplasm (1); sensory system cancer (57); auditory system disease (482); skin disease (1460); mouth disease (562); eye disease (1417); Vision Disorders (82); Hearing Disorders (377); Olfaction Disorders (14); Otorhinolaryngologic Diseases (843); Somatosensory Disorders (57)
Further genes annotated only to more specific terms: 2897
Evidence codes: IEA electronic annotation

Associated genes (148):
- Abat (4-aminobutyrate aminotransferase): implicated via orthology, IEA based on Abat (Rno)
- Adk (adenosine kinase): implicated via orthology, IEA based on Adk (Rno)
- Adm (adrenomedullin): implicated via orthology, IEA based on Adm (Rno)
- Adora1 (adenosine A1 receptor): implicated via orthology, IEA based on Adora1 (Rno)
- Adra1a (adrenergic receptor, alpha 1a): marker via orthology, IEA based on Adra1a (Rno)
- Adra2a (adrenergic receptor, alpha 2a): implicated via orthology, IEA based on Adra2a (Rno)
- Adra2c (adrenergic receptor, alpha 2c): implicated via orthology, IEA based on Adra2c (Rno)
- Adrb1 (adrenergic receptor, beta 1): implicated via orthology, IEA based on Adrb1 (Rno)
- Ager (advanced glycosylation end product-specific receptor): marker via orthology, IEA based on Ager (Rno)
- Aif1 (allograft inflammatory factor 1): marker via orthology, IEA based on Aif1 (Rno)
- Akr1b1 (aldo-keto reductase family 1 member B): implicated via orthology, IEA based on Akr1b1 (Rno)
- Ano3 (anoctamin 3): implicated via orthology, IEA based on Ano3 (Rno)
- Anxa1 (annexin A1): marker via orthology, IEA based on Anxa1 (Rno)
- Aqp4 (aquaporin 4): marker via orthology, IEA based on Aqp4 (Rno)
- Atm (ataxia telangiectasia mutated): marker via orthology, IEA based on ATM (Hsa)
- Bace1 (beta-site APP cleaving enzyme 1): implicated via orthology, IEA based on Bace1 (Rno)
- Bdkrb1 (bradykinin receptor, beta 1): implicated via orthology, IEA based on Bdkrb1 (Rno)
- Bdkrb2 (bradykinin receptor, beta 2): implicated via orthology, IEA based on Bdkrb2 (Rno)
- Bdnf (brain derived neurotrophic factor): implicated via orthology, IEA based on BDNF (Hsa), Bdnf (Rno) | marker via orthology, IEA based on Bdnf (Rno)
- Becn1 (beclin 1, autophagy related): marker via orthology, IEA based on Becn1 (Rno)
- C3 (complement component 3): marker via orthology, IEA based on C3 (Rno)
- Cacna1b (calcium channel, voltage-dependent, N type, alpha 1B subunit): implicated via orthology, IEA based on Cacna1b (Rno)
- Cacna1i (calcium channel, voltage-dependent, alpha 1I subunit): implicated via orthology, IEA based on Cacna1i (Rno)
- Calca (calcitonin/calcitonin-related polypeptide, alpha): marker via orthology, IEA based on Calca (Rno)
- Camk2a (calcium/calmodulin-dependent protein kinase II alpha): implicated via orthology, IEA based on Camk2a (Rno)
- Capn2 (calpain 2): implicated via orthology, IEA based on Capn2 (Rno)
- Cat (catalase): implicated via orthology, IEA based on Cat (Rno)
- Cck (cholecystokinin): implicated via orthology, IEA based on Cck (Rno)
- Cckbr (cholecystokinin B receptor): implicated via orthology, IEA based on Cckbr (Rno)
- Ccl2 (C-C motif chemokine ligand 2): implicated via orthology, IEA based on Ccl2 (Rno)
- Ccl5 (C-C motif chemokine ligand 5): marker via orthology, IEA based on Ccl5 (Rno)
- Ccr2 (C-C motif chemokine receptor 2): implicated via orthology, IEA based on Ccr2 (Rno)
- Ccr5 (C-C motif chemokine receptor 5): marker via orthology, IEA based on Ccr5 (Rno)
- Cfl1 (cofilin 1, non-muscle): marker via orthology, IEA based on Cfl1 (Rno)
- Chrna5 (cholinergic receptor, nicotinic, alpha polypeptide 5): implicated via orthology, IEA based on Chrna5 (Rno)
- Chrna7 (cholinergic receptor, nicotinic, alpha polypeptide 7): implicated via orthology, IEA based on Chrna7 (Rno)
- Crcp (calcitonin gene-related peptide-receptor component protein): marker via orthology, IEA based on Crcp (Rno)
- Csf3 (colony stimulating factor 3 (granulocyte)): implicated via orthology, IEA based on CSF3 (Hsa)
- Ctss (cathepsin S): implicated via orthology, IEA based on Ctss (Rno)
- Cx3cl1 (C-X3-C motif chemokine ligand 1): implicated via orthology, IEA based on Cx3cl1 (Rno)
- Cx3cr1 (C-X3-C motif chemokine receptor 1): implicated via orthology, IEA based on Cx3cr1 (Rno)
- Cxcl12 (C-X-C motif chemokine ligand 12): implicated via orthology, IEA based on Cxcl12 (Rno)
- Cxcr2 (C-X-C motif chemokine receptor 2): implicated via orthology, IEA based on Cxcr2 (Rno)
- Cxcr4 (C-X-C motif chemokine receptor 4): implicated via orthology, IEA based on Cxcr4 (Rno)
- Dlg4 (discs large MAGUK scaffold protein 4): implicated via orthology, IEA based on Dlg4 (Rno)
- Dusp1 (dual specificity phosphatase 1): implicated via orthology, IEA based on Dusp1 (Rno)
- Dusp6 (dual specificity phosphatase 6): marker via orthology, IEA based on Dusp6 (Rno)
- Enpp2 (ectonucleotide pyrophosphatase/phosphodiesterase 2): implicated via orthology, IEA based on Enpp2 (Rno)
- Ep300 (E1A binding protein p300): implicated via orthology, IEA based on Ep300 (Rno)
- Epha4 (Eph receptor A4): implicated via orthology, IEA based on Epha4 (Rno)
- Ephx2 (epoxide hydrolase 2, cytoplasmic): implicated via orthology, IEA based on Ephx2 (Rno)
- Erbb4 (erb-b2 receptor tyrosine kinase 4): marker via orthology, IEA based on Erbb4 (Rno)
- Esr2 (estrogen receptor 2 (beta)): implicated via orthology, IEA based on Esr2 (Rno)
- F2r (coagulation factor II thrombin receptor): implicated via orthology, IEA based on F2r (Rno)
- Fcgr1 (Fc receptor, IgG, high affinity I): implicated via orthology, IEA based on Fcgr1a (Rno)
- Fos (Fos proto-oncogene, AP-1 transcription factor subunit): marker via orthology, IEA based on Fos (Rno)
- Gad1 (glutamate decarboxylase 1): implicated via orthology, IEA based on GAD1 (Hsa) | marker via orthology, IEA based on Gad1 (Rno)
- Gfap (glial fibrillary acidic protein): marker via orthology, IEA based on Gfap (Rno)
- Gfra1 (glial cell line derived neurotrophic factor family receptor alpha 1): implicated via orthology, IEA based on Gfra1 (Rno)
- Gja1 (gap junction protein, alpha 1): marker via orthology, IEA based on Gja1 (Rno)
- Grin2a (glutamate receptor, ionotropic, NMDA2A (epsilon 1)): implicated via orthology, IEA based on Grin2a (Rno)
- Grin2b (glutamate receptor, ionotropic, NMDA2B (epsilon 2)): implicated via orthology, IEA based on Grin2b (Rno)
- Grk2 (G protein-coupled receptor kinase 2): marker via orthology, IEA based on Grk2 (Rno) | implicated via orthology, IEA based on Grk2 (Rno)
- Hif1a (hypoxia inducible factor 1, alpha subunit): marker via orthology, IEA based on Hif1a (Rno)
- Hmgb1 (high mobility group box 1): marker via orthology, IEA based on Hmgb1 (Rno)
- Htr2a (5-hydroxytryptamine (serotonin) receptor 2A): implicated via orthology, IEA based on Htr2a (Rno)
- Htr7 (5-hydroxytryptamine (serotonin) receptor 7): implicated via orthology, IEA based on Htr7 (Rno)
- Il10 (interleukin 10): implicated via orthology, IEA based on IL10 (Hsa), Il10 (Rno) | marker via orthology, IEA based on Il10 (Rno)
- Il13 (interleukin 13): implicated via orthology, IEA based on IL13 (Hsa)
- Il17a (interleukin 17A): implicated via orthology, IEA based on Il17a (Rno)
- Il18 (interleukin 18): implicated via orthology, IEA based on Il18 (Rno)
- Il1b (interleukin 1 beta): implicated via orthology, IEA based on IL1B (Hsa), Il1b (Rno) | marker via orthology, IEA based on Il1b (Rno)
- Il1r1 (interleukin 1 receptor, type I): implicated via orthology, IEA based on Il1r1 (Rno)
- Il1rn (interleukin 1 receptor antagonist): implicated via orthology, IEA based on IL1RN (Hsa), Il1rn (Rno); IEA based on Il1rn (Rno)
- Il2 (interleukin 2): implicated via orthology, IEA based on Il2 (Rno)
- Il33 (interleukin 33): implicated via orthology, IEA based on Il33 (Rno)
- Il6 (interleukin 6): marker via orthology, IEA based on Il6 (Rno)
- Il6ra (interleukin 6 receptor, alpha): marker via orthology, IEA based on Il6r (Rno)
- Itga1 (integrin alpha 1): implicated via orthology, IEA based on Itga1 (Rno)
- Itga3 (integrin alpha 3): implicated via orthology, IEA based on Itga3 (Rno)
- Itga5 (integrin alpha 5 (fibronectin receptor alpha)): implicated via orthology, IEA based on Itga5 (Rno)
- Itgb1 (integrin beta 1 (fibronectin receptor beta)): implicated via orthology, IEA based on Itgb1 (Rno)
- Itpr1 (inositol 1,4,5-trisphosphate receptor 1): marker via orthology, IEA based on Itpr1 (Rno)
- Jak2 (Janus kinase 2): implicated via orthology, IEA based on Jak2 (Rno)
- Jak3 (Janus kinase 3): marker via orthology, IEA based on Jak3 (Rno)
- Kcnc4 (potassium voltage gated channel, Shaw-related subfamily, member 4): implicated via orthology, IEA based on Kcnc4 (Rno)
- Kcnq3 (potassium voltage-gated channel, subfamily Q, member 3): marker via orthology, IEA based on Kcnq3 (Rno)
- Kmo (kynurenine 3-monooxygenase): implicated via orthology, IEA based on Kmo (Rno)
- Map1lc3a (microtubule-associated protein 1 light chain 3 alpha): marker via orthology, IEA based on Map1lc3a (Rno)
- Mc4r (melanocortin 4 receptor): marker via orthology, IEA based on Mc4r (Rno)
- Men1 (multiple endocrine neoplasia 1): marker via orthology, IEA based on Men1 (Rno)
- Mfn2 (mitofusin 2): marker via orthology, IEA based on Mfn2 (Rno)
- Mmp3 (matrix metallopeptidase 3): implicated via orthology, IEA based on Mmp3 (Rno)
- Mtor (mechanistic target of rapamycin kinase): implicated via orthology, IEA based on Mtor (Rno)
- Nectin1 (nectin cell adhesion molecule 1): implicated via orthology, IEA based on Nectin1 (Rno)
- Nefh (neurofilament, heavy polypeptide): marker via orthology, IEA based on Nefh (Rno)
- Ngf (nerve growth factor): implicated via orthology, IEA based on Ngf (Rno)
- Ngfr (nerve growth factor receptor (TNFR superfamily, member 16)): implicated via orthology, IEA based on Ngfr (Rno)
- Nlgn2 (neuroligin 2): implicated via orthology, IEA based on Nlgn2 (Rno)
- Nos1 (nitric oxide synthase 1, neuronal): marker via orthology, IEA based on Nos1 (Rno)
- Npy (neuropeptide Y): marker via orthology, IEA based on Npy (Rno)
- Nrg1 (neuregulin 1): marker via orthology, IEA based on Nrg1 (Rno)
- Ntrk1 (neurotrophic tyrosine kinase, receptor, type 1): implicated via orthology, IEA based on Ntrk1 (Rno)
- Ntrk2 (neurotrophic tyrosine kinase, receptor, type 2): marker via orthology, IEA based on Ntrk2 (Rno)
- Ntsr1 (neurotensin receptor 1): implicated via orthology, IEA based on Ntsr1 (Rno)
- Oprk1 (opioid receptor, kappa 1): implicated via orthology, IEA based on Oprk1 (Rno)
- Oprl1 (opioid receptor-like 1): marker via orthology, IEA based on Oprl1 (Rno)
- P2rx4 (purinergic receptor P2X, ligand-gated ion channel 4): implicated via orthology, IEA based on P2rx4 (Rno)
- P2ry12 (purinergic receptor P2Y, G-protein coupled 12): implicated via orthology, IEA based on P2ry12 (Rno)
- Pawr (pro-apoptotic WT1 regulator): implicated via orthology, IEA based on Pawr (Rno)
- Pde4d (phosphodiesterase 4D, cAMP specific): marker via orthology, IEA based on Pde4d (Rno)
- Penk (preproenkephalin): implicated via orthology, IEA based on PENK (Hsa)
- Pla2g4a (phospholipase A2, group IVA (cytosolic, calcium-dependent)): implicated via orthology, IEA based on Pla2g4a (Rno)
- Pnoc (prepronociceptin): implicated via orthology, IEA based on Pnoc (Rno)
- Pomc (pro-opiomelanocortin-alpha): implicated via orthology, IEA based on Pomc (Rno)
- Ppp2ca (protein phosphatase 2 (formerly 2A), catalytic subunit, alpha isoform): implicated via orthology, IEA based on Ppp2ca (Rno)
- Prkcb (protein kinase C, beta): implicated via orthology, IEA based on Prkcb (Rno)
- Prkcg (protein kinase C, gamma): marker via orthology, IEA based on PRKCG (Hsa)
- Ptafr (platelet-activating factor receptor): implicated via orthology, IEA based on Ptafr (Rno)
- Ptger1 (prostaglandin E receptor 1 (subtype EP1)): implicated via orthology, IEA based on Ptger1 (Rno)
- Ptger2 (prostaglandin E receptor 2 (subtype EP2)): implicated via orthology, IEA based on Ptger2 (Rno)
- Ptger3 (prostaglandin E receptor 3 (subtype EP3)): implicated via orthology, IEA based on Ptger3 (Rno)
- Ptger4 (prostaglandin E receptor 4 (subtype EP4)): implicated via orthology, IEA based on Ptger4 (Rno)
- Ptges3 (prostaglandin E synthase 3): implicated via orthology, IEA based on Ptges3 (Rno)
- Ptgs1 (prostaglandin-endoperoxide synthase 1): implicated via orthology, IEA based on Ptgs1 (Rno)
- Ptgs2 (prostaglandin-endoperoxide synthase 2): implicated via orthology, IEA based on Ptgs2 (Rno)
- Rgs4 (regulator of G-protein signaling 4): implicated via orthology, IEA based on Rgs4 (Rno)
- Scn10a (sodium channel, voltage-gated, type X, alpha): implicated via orthology, IEA based on Scn10a (Rno)
- Serpinf1 (serine (or cysteine) peptidase inhibitor, clade F, member 1): marker via orthology, IEA based on Serpinf1 (Rno)
- Sin3a (SIN3 transcription regulator family member A): marker via orthology, IEA based on Sin3a (Rno)
- Slc17a8 (solute carrier family 17 (sodium-dependent inorganic phosphate cotransporter), member 8): marker via orthology, IEA based on Slc17a8 (Rno)
- Src (src proto-oncogene, non-receptor tyrosine kinase): marker via orthology, IEA based on Src (Rno)
- Stat3 (signal transducer and activator of transcription 3): implicated via orthology, IEA based on Stat3 (Rno)
- Tas2r138 (taste receptor, type 2, member 138): implicated via orthology, IEA based on TAS2R38 (Hsa)
- Tbl1x (transducin beta like 1 X-linked): implicated via orthology, IEA based on ebi (Dme)
- Tbl1xr1 (Tbl1x/y related 1): implicated via orthology, IEA based on ebi (Dme)
- Tgfbr1 (transforming growth factor, beta receptor I): implicated via orthology, IEA based on Tgfbr1 (Rno)
- Thbd (thrombomodulin): implicated via orthology, IEA based on THBD (Hsa)
- Tlr2 (toll-like receptor 2): implicated via orthology, IEA based on Tlr2 (Rno)
- Tlr4 (toll-like receptor 4): implicated via orthology, IEA based on TLR4 (Hsa), Tlr4 (Rno)
- Tnf (tumor necrosis factor): marker via orthology, IEA based on Tnf (Rno)
- Tnfrsf1a (tumor necrosis factor receptor superfamily, member 1a): implicated via orthology, IEA based on Tnfrsf1a (Rno)
- Tnfrsf1b (tumor necrosis factor receptor superfamily, member 1b): implicated via orthology, IEA based on Tnfrsf1b (Rno)
- Tph2 (tryptophan hydroxylase 2): implicated via orthology, IEA based on Tph2 (Rno)
- Trpa1 (transient receptor potential cation channel, subfamily A, member 1): implicated via orthology, IEA based on Trpa1 (Rno)
- Trpc1 (transient receptor potential cation channel, subfamily C, member 1): implicated via orthology, IEA based on Trpc1 (Rno)
- Trpc6 (transient receptor potential cation channel, subfamily C, member 6): implicated via orthology, IEA based on Trpc6 (Rno)
- Trpv1 (transient receptor potential cation channel, subfamily V, member 1): implicated via orthology, IEA based on Trpv1 (Rno)
